Organism: Homo sapiens
Source: ChEA3 tissue library, lung
Content: genes co-expressed with the factor in samples of this tissue

Co-expressed genes (300):
GLP1R, SOX10, PPP1R1B, PRR27, FAM3D, PRLR, NPY1R, CREB3L4, ROPN1B, FOXC1, OXGR1, AQP5, SPTSSB, EPHB3, FDCSP, CALML5, CLPSL1, SLC5A8, TLX1, TDRD5, VTCN1, CLDN10, ROPN1, PRELID3BP4, RP11-276H19.4,
CD24, MELTF, HOXC13, OR7E156P, OTX1, SOX8, BARX2, EHF, KRTAP21-1, TTYH1, ERBB3, KCNN4, PPP1R1A, GLYR1, SFRP1, DSP, GRHL1, SLC4A11, HOXC11, DTNB, NDRG2, PADI2, BNIP3P33, ELF5, PROM1,
SLC14A1, COL9A3, KRT33A, ALDH9A1, CD164, DDR1, GABRR1, VANGL2, RGL2, LMO4, VSIG10L, UBN1, OR7E140P, CES5AP1, DSC2, AP000344.4, SELENOV, AZGP1P1, ELAPOR1, SLC12A2, PAIP1, CRISPLD1, KCNS1, CRACR2B, ATP6V0A4,
C6orf141, ATP1A1, NET1, GSTA3, PPM1L, BASP1P1, OR7E149P, PHB1P4, KRT23, ALDH3B2, PALMD, CHRM3, DZIP1, ATL2, SYT7, IL17RC, TMEM123, RP11-666A20.3, OR2B8, SPDEF, FAIM2, SERTAD4, SLC5A1, GNAS, NPY5R,
OR7E110P, PLEKHB1, ZPLD1, AP000350.8, ODAM, MTMR12, ZIC4, SOX13, ZIC1, HIP1R, HMGB3P24, CMTR1, BMP7, EPCAM, CILK1, IL17RD, VPS52, CEACAM1, PERP, CSN2, EHMT2, HEBP2, ARFGAP3, TMPRSS5, PABPC1L2B,
OR7E115P, RASGEF1C, MIA, EFNA3, GALNT13, PIAS3, BEND7, CHRM1, RXRB, ATAT1, LHFPL1, TMTC4, ZNF679, NECTIN4, SMTNL2, RP4-604G5.3, NMRAL1, RTN4RL1, IL17RE, ATF6B, S100A1, SIRAL2, CLSTN1, GDPD5, GMDS,
ITGA6, ST8SIA2, KB-1269D1.8, COMMD2, OR7E155P, PATZ1, QPCT, RP11-574M7.2, AC254560.1, TOMM20, EIF2A, OGFRL1, ROGDI, CHDH, GJC3, PDIA2, PPY2P, PTK7, PRKD3, KRTAP5-10, ZBTB12, SLC26A2, PTH2R, DNAJA3, ASPNAT,
HRCT1, TRAF4, RP11-640I15.2, EPHA7, AMOT, RP11-674E16.1, MEX3A, MNMIP1, RPS29P2, SEMA6C, HOXC4, GJB6, ANKRD18EP, PDCD4, RAVER2, PDE9A, MANSC1, AC024937.6, PRP4K, FZD7, PRR36, CLDN8, S100B, TMEM132A, TRIL,
UTP20, TFAP2C, ZKSCAN1, TMEM8B, RP1-152L7.5, ST3GAL4, DDAH2, KRT6B, MIA-RAB4B, SCMH1, MIMS2, MBOAT1, BAG6, DNER, CHD3, OR13E1P, ETV6, HOXC10, SLC4A3, CCDC160, CCHCR1, CT83, SOX9, ZKSCAN8, PODXL2,
PACSIN1, SS18L1, PRSS8, BRPF3, HDAC2, PABPC1, PLXNB3, KCNQ4, SEPHS1, UCK2, WWP2, MPZL1, NLGN4X, RP11-488L18.6, AC093838.4, RP11-459D22.1, RP11-439I14.1, B4GALNT4, SOSTDC1, MYB, TMEM198, SLC39A7, DIRAS1, HCN3, SERP1,
KCNK5, OR7E136P, OR5G3, NELFCD, SMARCD2, RP11-295D4.7, ALDH5A1, PCMTD2, GBA2, REPS1, AUTS2, USP21, HMX3, DHTKD1, LINGO1, OBP2B, ACVR1B, EFHD1, ZDHHC8BP, EPHB4, ARHGEF19, GNG7, TGIF2, SH3BP4, HMX2,
MSH5-SAPCD1, TAF11, ITGA9, C6orf89, LSM14B, PCDHB10, KLHDC3, NCOA6, RASAL1, IL17RB, PHF10, BCL11A, ZFR, MMUT, TBX1, RSPO4, NKX6-3, BMI1, PRRC2A, SEPTIN3, GMPS, AZGP1, CLPSL2, RASD2, DEPTOR

Transcription factor: HOXC12 (homeobox C12)
